# SMN-Gemin2 complex

Organism: Canis lupus familiaris
Source: Gene Ontology annotations
Aspect: cellular component
Evidence codes: IEA electronic annotation

A protein complex that contains the survival motor neuron (SMN) protein and Gemin2; may form the stable core of the larger SMN complex.

Genes annotated directly (1):
- GEMIN5 (gem nuclear organelle associated protein 5): part of, IEA

Identifier: GO:0034718
Parent terms: is a RNA polymerase II transcription regulator complex; is a Sm-like protein family complex
